BL964 (ROCK2)
Homo sapiens, Harmonizome dataset NURSA Protein Complexes

Set type: protein complex
Association: protein-protein complex associations by identification of protein in complex recovered using IP-MS
Measurement: protein complex by immuno-precipitation followed by mass spectrometry

Genes (108):
ABRAXAS1 ACAP2 ACTG1 ACTG2 ACTR3 AJUBA ANXA2 AP3S1 ARHGEF12 BABAM1 BABAM2 CCT2 CCT6A CLASP1 CNOT1 CRMP1 CSE1L CSF1R CTTNBP2 CTTNBP2NL DDIT4 DDX21 DDX39A DDX3Y DDX46
DIAPH3 DNAH2 DNAH8 DPYSL2 DPYSL3 EEF1A1 EEF1A2 EFCAB5 EIF4A3 ELAVL1 ELOB ELOC EPRS1 FHL3 FLYWCH2 HDAC1 HLTF HMCN1 HNRNPU HSPA1B HSPA1L HSPA2 HSPA5 HSPA6 HSPA8
HSPB1 INF2 IRF2BP1 IRF2BP2 IRF2BPL LARP7 LMNA LMNB2 LMOD3 MATR3 MYH4 NDUFS3 NFKB2 NMNAT1 PCBP1 PCBP2 PCBP3 PFKP PHF14 PRC1 PRDX1 RBBP5 RBM26 RBM28 RELB
RFC4 ROCK1 ROCK2 RPL10A RPLP0 RPS8 RUFY3 RYR2 SART1 SCAMP3 SECISBP2 SEPTIN2 SEPTIN9 SFPQ SPATS2 SQSTM1 SSR3 TARDBP TCF20 TOP1 TOP2A TOP2B TPM4 TUBA1C TUBA3E
TUBB TUBB2A TUBB4B TUBB6 U2AF1 UIMC1 VASP VIM
